# skin

Organism: Homo sapiens
Source: miEAA, TissueAtlas mature

microRNAs (909):
hsa-let-7a-3p, hsa-let-7a-5p, hsa-let-7b-3p, hsa-let-7b-5p, hsa-let-7c-5p, hsa-let-7d-3p, hsa-let-7d-5p, hsa-let-7e-3p, hsa-let-7e-5p, hsa-let-7f-1-3p, hsa-let-7f-2-3p, hsa-let-7f-5p, hsa-let-7g-5p, hsa-let-7i-5p, hsa-miR-1-3p, hsa-miR-100-5p, hsa-miR-101-3p, hsa-miR-101-5p, hsa-miR-103a-3p, hsa-miR-106b-5p, hsa-miR-107, hsa-miR-10a-5p, hsa-miR-10b-3p, hsa-miR-10b-5p, hsa-miR-1180-3p,
hsa-miR-1181, hsa-miR-1182, hsa-miR-1183, hsa-miR-1185-1-3p, hsa-miR-1185-2-3p, hsa-miR-1185-5p, hsa-miR-1202, hsa-miR-1207-3p, hsa-miR-1207-5p, hsa-miR-1208, hsa-miR-122-5p, hsa-miR-1224-5p, hsa-miR-1225-5p, hsa-miR-1226-5p, hsa-miR-1227-3p, hsa-miR-1227-5p, hsa-miR-1228-3p, hsa-miR-1229-3p, hsa-miR-1229-5p, hsa-miR-122b-3p, hsa-miR-1233-5p, hsa-miR-1234-3p, hsa-miR-1236-3p, hsa-miR-1236-5p, hsa-miR-1237-3p,
hsa-miR-1237-5p, hsa-miR-1238-3p, hsa-miR-1238-5p, hsa-miR-124-3p, hsa-miR-1246, hsa-miR-1247-3p, hsa-miR-1247-5p, hsa-miR-1249-3p, hsa-miR-1255b-2-3p, hsa-miR-125a-3p, hsa-miR-125a-5p, hsa-miR-125b-1-3p, hsa-miR-125b-2-3p, hsa-miR-125b-5p, hsa-miR-126-3p, hsa-miR-126-5p, hsa-miR-1260a, hsa-miR-1260b, hsa-miR-1264, hsa-miR-1267, hsa-miR-1268a, hsa-miR-1268b, hsa-miR-127-3p, hsa-miR-1273c, hsa-miR-1275,
hsa-miR-128-3p, hsa-miR-1281, hsa-miR-1282, hsa-miR-1285-3p, hsa-miR-1285-5p, hsa-miR-1288-3p, hsa-miR-129-1-3p, hsa-miR-129-2-3p, hsa-miR-129-5p, hsa-miR-1290, hsa-miR-1295b-3p, hsa-miR-1296-5p, hsa-miR-1299, hsa-miR-1303, hsa-miR-1304-3p, hsa-miR-1305, hsa-miR-1306-3p, hsa-miR-1307-3p, hsa-miR-1307-5p, hsa-miR-130a-3p, hsa-miR-130b-3p, hsa-miR-130b-5p, hsa-miR-132-3p, hsa-miR-132-5p, hsa-miR-1321,
hsa-miR-1323, hsa-miR-133a-3p, hsa-miR-133b, hsa-miR-134-5p, hsa-miR-135a-3p, hsa-miR-135a-5p, hsa-miR-135b-5p, hsa-miR-136-3p, hsa-miR-136-5p, hsa-miR-139-3p, hsa-miR-139-5p, hsa-miR-140-3p, hsa-miR-140-5p, hsa-miR-141-3p, hsa-miR-142-3p, hsa-miR-142-5p, hsa-miR-143-3p, hsa-miR-143-5p, hsa-miR-144-3p, hsa-miR-145-3p, hsa-miR-145-5p, hsa-miR-1469, hsa-miR-146a-5p, hsa-miR-146b-5p, hsa-miR-1470,
hsa-miR-1471, hsa-miR-148a-3p, hsa-miR-148b-3p, hsa-miR-148b-5p, hsa-miR-149-3p, hsa-miR-149-5p, hsa-miR-150-3p, hsa-miR-150-5p, hsa-miR-151a-3p, hsa-miR-151a-5p, hsa-miR-151b, hsa-miR-152-3p, hsa-miR-1539, hsa-miR-154-3p, hsa-miR-154-5p, hsa-miR-155-5p, hsa-miR-1587, hsa-miR-15a-5p, hsa-miR-15b-3p, hsa-miR-15b-5p, hsa-miR-16-2-3p, hsa-miR-16-5p, hsa-miR-17-3p, hsa-miR-17-5p, hsa-miR-181a-2-3p,
hsa-miR-181a-3p, hsa-miR-181a-5p, hsa-miR-181b-5p, hsa-miR-181c-5p, hsa-miR-181d-5p, hsa-miR-1825, hsa-miR-183-5p, hsa-miR-184, hsa-miR-185-5p, hsa-miR-186-3p, hsa-miR-186-5p, hsa-miR-187-5p, hsa-miR-188-5p, hsa-miR-18a-5p, hsa-miR-18b-3p, hsa-miR-1909-5p, hsa-miR-190a-5p, hsa-miR-191-3p, hsa-miR-1914-3p, hsa-miR-1915-3p, hsa-miR-1915-5p, hsa-miR-192-5p, hsa-miR-193a-3p, hsa-miR-193a-5p, hsa-miR-193b-3p,
hsa-miR-193b-5p, hsa-miR-194-5p, hsa-miR-195-3p, hsa-miR-195-5p, hsa-miR-196a-5p, hsa-miR-196b-5p, hsa-miR-197-3p, hsa-miR-197-5p, hsa-miR-1972, hsa-miR-1973, hsa-miR-1976, hsa-miR-198, hsa-miR-199a-3p, hsa-miR-199a-5p, hsa-miR-199b-5p, hsa-miR-19a-3p, hsa-miR-19b-3p, hsa-miR-200a-3p, hsa-miR-200a-5p, hsa-miR-200b-3p, hsa-miR-200b-5p, hsa-miR-200c-3p, hsa-miR-202-3p, hsa-miR-202-5p, hsa-miR-203a-3p,
hsa-miR-204-5p, hsa-miR-205-3p, hsa-miR-205-5p, hsa-miR-2053, hsa-miR-206, hsa-miR-20a-3p, hsa-miR-20a-5p, hsa-miR-20b-5p, hsa-miR-21-3p, hsa-miR-21-5p, hsa-miR-210-3p, hsa-miR-211-3p, hsa-miR-211-5p, hsa-miR-2116-3p, hsa-miR-212-3p, hsa-miR-214-3p, hsa-miR-214-5p, hsa-miR-215-5p, hsa-miR-218-5p, hsa-miR-219a-5p, hsa-miR-22-3p, hsa-miR-22-5p, hsa-miR-221-3p, hsa-miR-221-5p, hsa-miR-222-3p,
hsa-miR-223-3p, hsa-miR-224-5p, hsa-miR-2276-3p, hsa-miR-2277-3p, hsa-miR-2278, hsa-miR-2392, hsa-miR-23a-3p, hsa-miR-23a-5p, hsa-miR-23b-3p, hsa-miR-23b-5p, hsa-miR-23c, hsa-miR-24-1-5p, hsa-miR-24-3p, hsa-miR-2467-3p, hsa-miR-25-3p, hsa-miR-26a-2-3p, hsa-miR-26a-5p, hsa-miR-26b-3p, hsa-miR-26b-5p, hsa-miR-27a-3p, hsa-miR-27b-3p, hsa-miR-28-3p, hsa-miR-28-5p, hsa-miR-2861, hsa-miR-296-5p,
hsa-miR-299-5p, hsa-miR-29a-3p, hsa-miR-29a-5p, hsa-miR-29b-1-5p, hsa-miR-29b-3p, hsa-miR-29c-3p, hsa-miR-29c-5p, hsa-miR-301a-3p, hsa-miR-302a-3p, hsa-miR-30a-3p, hsa-miR-30a-5p, hsa-miR-30b-3p, hsa-miR-30b-5p, hsa-miR-30c-1-3p, hsa-miR-30c-2-3p, hsa-miR-30c-5p, hsa-miR-30d-5p, hsa-miR-30e-3p, hsa-miR-30e-5p, hsa-miR-3121-3p, hsa-miR-3121-5p, hsa-miR-3125, hsa-miR-3127-5p, hsa-miR-3131, hsa-miR-3132,
hsa-miR-3135b, hsa-miR-3137, hsa-miR-3138, hsa-miR-3141, hsa-miR-3147, hsa-miR-3148, hsa-miR-3149, hsa-miR-3150b-5p, hsa-miR-3154, hsa-miR-3155b, hsa-miR-3156-5p, hsa-miR-3158-3p, hsa-miR-3158-5p, hsa-miR-3160-5p, hsa-miR-3161, hsa-miR-3162-3p, hsa-miR-3162-5p, hsa-miR-3163, hsa-miR-3164, hsa-miR-3171, hsa-miR-3173-3p, hsa-miR-3173-5p, hsa-miR-3174, hsa-miR-3176, hsa-miR-3177-3p,
hsa-miR-3180-3p, hsa-miR-3180-5p, hsa-miR-3184-3p, hsa-miR-3185, hsa-miR-3187-3p, hsa-miR-3187-5p, hsa-miR-3188, hsa-miR-3189-3p, hsa-miR-3190-3p, hsa-miR-3190-5p, hsa-miR-3194-5p, hsa-miR-3195, hsa-miR-3196, hsa-miR-3198, hsa-miR-32-3p, hsa-miR-32-5p, hsa-miR-3202, hsa-miR-320a-3p, hsa-miR-320b, hsa-miR-320c, hsa-miR-320d, hsa-miR-320e, hsa-miR-324-3p, hsa-miR-324-5p, hsa-miR-328-3p,
hsa-miR-329-3p, hsa-miR-331-3p, hsa-miR-335-3p, hsa-miR-335-5p, hsa-miR-337-3p, hsa-miR-337-5p, hsa-miR-338-3p, hsa-miR-338-5p, hsa-miR-33a-5p, hsa-miR-33b-3p, hsa-miR-340-3p, hsa-miR-340-5p, hsa-miR-342-3p, hsa-miR-342-5p, hsa-miR-345-3p, hsa-miR-345-5p, hsa-miR-34a-3p, hsa-miR-34a-5p, hsa-miR-34b-5p, hsa-miR-3605-5p, hsa-miR-3606-3p, hsa-miR-3609, hsa-miR-361-3p, hsa-miR-361-5p, hsa-miR-3610,
hsa-miR-3613-5p, hsa-miR-3614-5p, hsa-miR-3616-3p, hsa-miR-3617-3p, hsa-miR-3617-5p, hsa-miR-362-3p, hsa-miR-362-5p, hsa-miR-3620-3p, hsa-miR-3620-5p, hsa-miR-3621, hsa-miR-3622b-5p, hsa-miR-363-3p, hsa-miR-3646, hsa-miR-3648, hsa-miR-3651, hsa-miR-3652, hsa-miR-3654, hsa-miR-3659, hsa-miR-365a-3p, hsa-miR-365a-5p, hsa-miR-3660, hsa-miR-3663-3p, hsa-miR-3663-5p, hsa-miR-3665, hsa-miR-3667-5p,
hsa-miR-3675-3p, hsa-miR-3679-3p, hsa-miR-3679-5p, hsa-miR-3680-3p, hsa-miR-3682-3p, hsa-miR-3682-5p, hsa-miR-3689a-5p, hsa-miR-3689f, hsa-miR-369-3p, hsa-miR-369-5p, hsa-miR-3692-5p, hsa-miR-370-3p, hsa-miR-3713, hsa-miR-3714, hsa-miR-371a-5p, hsa-miR-371b-5p, hsa-miR-373-5p, hsa-miR-374a-5p, hsa-miR-374b-5p, hsa-miR-374c-5p, hsa-miR-375-3p, hsa-miR-376a-2-5p, hsa-miR-376a-3p, hsa-miR-376a-5p, hsa-miR-376b-5p,
hsa-miR-376c-3p, hsa-miR-376c-5p, hsa-miR-377-3p, hsa-miR-378a-3p, hsa-miR-378a-5p, hsa-miR-378b, hsa-miR-378c, hsa-miR-378d, hsa-miR-378e, hsa-miR-378f, hsa-miR-378g, hsa-miR-378i, hsa-miR-378j, hsa-miR-379-5p, hsa-miR-381-3p, hsa-miR-382-5p, hsa-miR-383-5p, hsa-miR-3907, hsa-miR-3911, hsa-miR-3915, hsa-miR-3917, hsa-miR-3920, hsa-miR-3923, hsa-miR-3925-3p, hsa-miR-3925-5p,
hsa-miR-3926, hsa-miR-3927-5p, hsa-miR-3934-3p, hsa-miR-3934-5p, hsa-miR-3935, hsa-miR-3937, hsa-miR-3938, hsa-miR-3940-3p, hsa-miR-3940-5p, hsa-miR-3945, hsa-miR-3960, hsa-miR-3976, hsa-miR-409-3p, hsa-miR-410-3p, hsa-miR-421, hsa-miR-422a, hsa-miR-423-3p, hsa-miR-423-5p, hsa-miR-424-3p, hsa-miR-424-5p, hsa-miR-425-3p, hsa-miR-425-5p, hsa-miR-4251, hsa-miR-4253, hsa-miR-4257,
hsa-miR-4259, hsa-miR-4260, hsa-miR-4261, hsa-miR-4269, hsa-miR-4270, hsa-miR-4271, hsa-miR-4274, hsa-miR-4280, hsa-miR-4281, hsa-miR-4282, hsa-miR-4284, hsa-miR-4286, hsa-miR-429, hsa-miR-4290, hsa-miR-4291, hsa-miR-4294, hsa-miR-4298, hsa-miR-4299, hsa-miR-4304, hsa-miR-4306, hsa-miR-4307, hsa-miR-431-3p, hsa-miR-431-5p, hsa-miR-4310, hsa-miR-4312,
hsa-miR-4313, hsa-miR-4314, hsa-miR-4317, hsa-miR-432-5p, hsa-miR-4322, hsa-miR-4323, hsa-miR-4324, hsa-miR-4327, hsa-miR-4328, hsa-miR-4422, hsa-miR-4428, hsa-miR-4429, hsa-miR-4430, hsa-miR-4433a-3p, hsa-miR-4433a-5p, hsa-miR-4436a, hsa-miR-4436b-3p, hsa-miR-4436b-5p, hsa-miR-4441, hsa-miR-4442, hsa-miR-4443, hsa-miR-4444, hsa-miR-4446-3p, hsa-miR-4447, hsa-miR-4450,
hsa-miR-4451, hsa-miR-4455, hsa-miR-4456, hsa-miR-4458, hsa-miR-4462, hsa-miR-4463, hsa-miR-4465, hsa-miR-4466, hsa-miR-4468, hsa-miR-4470, hsa-miR-4472, hsa-miR-4476, hsa-miR-4478, hsa-miR-4481, hsa-miR-4482-3p, hsa-miR-4484, hsa-miR-4485-3p, hsa-miR-4486, hsa-miR-4487, hsa-miR-4488, hsa-miR-4489, hsa-miR-4493, hsa-miR-4494, hsa-miR-4496, hsa-miR-4497,
hsa-miR-4499, hsa-miR-449b-3p, hsa-miR-449c-3p, hsa-miR-4505, hsa-miR-4506, hsa-miR-4507, hsa-miR-4508, hsa-miR-450a-5p, hsa-miR-4510, hsa-miR-4513, hsa-miR-4514, hsa-miR-4515, hsa-miR-4516, hsa-miR-451a, hsa-miR-452-5p, hsa-miR-4522, hsa-miR-4530, hsa-miR-4531, hsa-miR-4534, hsa-miR-4535, hsa-miR-4538, hsa-miR-4539, hsa-miR-454-3p, hsa-miR-454-5p, hsa-miR-455-3p,
hsa-miR-455-5p, hsa-miR-4632-5p, hsa-miR-4633-5p, hsa-miR-4634, hsa-miR-4636, hsa-miR-4638-5p, hsa-miR-4640-3p, hsa-miR-4640-5p, hsa-miR-4642, hsa-miR-4644, hsa-miR-4646-3p, hsa-miR-4646-5p, hsa-miR-4647, hsa-miR-4648, hsa-miR-4649-3p, hsa-miR-4650-5p, hsa-miR-4651, hsa-miR-4652-3p, hsa-miR-4653-3p, hsa-miR-4654, hsa-miR-4655-3p, hsa-miR-4655-5p, hsa-miR-4656, hsa-miR-4657, hsa-miR-4659a-3p,
hsa-miR-4660, hsa-miR-4664-3p, hsa-miR-4665-3p, hsa-miR-4665-5p, hsa-miR-4666b, hsa-miR-4667-3p, hsa-miR-4667-5p, hsa-miR-4668-3p, hsa-miR-4668-5p, hsa-miR-4669, hsa-miR-4672, hsa-miR-4673, hsa-miR-4674, hsa-miR-4682, hsa-miR-4685-5p, hsa-miR-4687-3p, hsa-miR-4688, hsa-miR-4689, hsa-miR-4690-5p, hsa-miR-4694-5p, hsa-miR-4695-5p, hsa-miR-4697-3p, hsa-miR-4697-5p, hsa-miR-4698, hsa-miR-4699-3p,
hsa-miR-4700-3p, hsa-miR-4701-3p, hsa-miR-4701-5p, hsa-miR-4707-5p, hsa-miR-4710, hsa-miR-4713-3p, hsa-miR-4714-5p, hsa-miR-4716-3p, hsa-miR-4716-5p, hsa-miR-4717-3p, hsa-miR-4721, hsa-miR-4723-3p, hsa-miR-4725-3p, hsa-miR-4725-5p, hsa-miR-4726-5p, hsa-miR-4728-3p, hsa-miR-4728-5p, hsa-miR-4730, hsa-miR-4731-3p, hsa-miR-4732-5p, hsa-miR-4733-5p, hsa-miR-4734, hsa-miR-4738-3p, hsa-miR-4739, hsa-miR-4740-3p,
hsa-miR-4740-5p, hsa-miR-4741, hsa-miR-4743-5p, hsa-miR-4745-5p, hsa-miR-4746-3p, hsa-miR-4746-5p, hsa-miR-4748, hsa-miR-4749-3p, hsa-miR-4749-5p, hsa-miR-4750-5p, hsa-miR-4753-5p, hsa-miR-4755-3p, hsa-miR-4756-3p, hsa-miR-4758-3p, hsa-miR-4758-5p, hsa-miR-4763-3p, hsa-miR-4767, hsa-miR-4768-3p, hsa-miR-4769-3p, hsa-miR-4769-5p, hsa-miR-4770, hsa-miR-4773, hsa-miR-4775, hsa-miR-4776-5p, hsa-miR-4778-5p,
hsa-miR-4783-3p, hsa-miR-4784, hsa-miR-4785, hsa-miR-4786-3p, hsa-miR-4787-3p, hsa-miR-4787-5p, hsa-miR-4788, hsa-miR-4793-3p, hsa-miR-4793-5p, hsa-miR-4796-5p, hsa-miR-4800-5p, hsa-miR-483-3p, hsa-miR-483-5p, hsa-miR-484, hsa-miR-485-3p, hsa-miR-486-5p, hsa-miR-487b-3p, hsa-miR-488-3p, hsa-miR-490-5p, hsa-miR-491-3p, hsa-miR-492, hsa-miR-493-3p, hsa-miR-494-3p, hsa-miR-495-3p, hsa-miR-497-5p,
hsa-miR-498-5p, hsa-miR-499a-5p, hsa-miR-5001-5p, hsa-miR-5003-3p, hsa-miR-5006-5p, hsa-miR-5008-3p, hsa-miR-5008-5p, hsa-miR-500a-3p, hsa-miR-500a-5p, hsa-miR-500b-5p, hsa-miR-501-5p, hsa-miR-5010-3p, hsa-miR-5010-5p, hsa-miR-502-3p, hsa-miR-502-5p, hsa-miR-505-3p, hsa-miR-5088-5p, hsa-miR-5090, hsa-miR-5100, hsa-miR-512-3p, hsa-miR-513a-3p, hsa-miR-513a-5p, hsa-miR-513b-5p, hsa-miR-513c-5p, hsa-miR-514a-3p,
hsa-miR-514b-5p, hsa-miR-515-3p, hsa-miR-516a-5p, hsa-miR-516b-5p, hsa-miR-5189-5p, hsa-miR-518a-3p, hsa-miR-518a-5p, hsa-miR-518b, hsa-miR-518c-5p, hsa-miR-518d-3p, hsa-miR-518e-5p, hsa-miR-5190, hsa-miR-5194, hsa-miR-5195-3p, hsa-miR-5195-5p, hsa-miR-5196-5p, hsa-miR-519d-3p, hsa-miR-519e-3p, hsa-miR-519e-5p, hsa-miR-520a-3p, hsa-miR-520b-3p, hsa-miR-520c-3p, hsa-miR-520d-3p, hsa-miR-520e-3p, hsa-miR-520f-3p,
hsa-miR-520g-3p, hsa-miR-521, hsa-miR-522-3p, hsa-miR-525-5p, hsa-miR-526b-3p, hsa-miR-526b-5p, hsa-miR-532-3p, hsa-miR-532-5p, hsa-miR-539-5p, hsa-miR-542-5p, hsa-miR-545-3p, hsa-miR-548ae-3p, hsa-miR-548ai, hsa-miR-548aj-3p, hsa-miR-548aj-5p, hsa-miR-548am-5p, hsa-miR-548ap-3p, hsa-miR-548ap-5p, hsa-miR-548aq-5p, hsa-miR-548b-3p, hsa-miR-548c-3p, hsa-miR-548d-5p, hsa-miR-548f-3p, hsa-miR-548g-3p, hsa-miR-548m,
hsa-miR-548n, hsa-miR-548q, hsa-miR-548x-3p, hsa-miR-548y, hsa-miR-550a-3-5p, hsa-miR-550a-5p, hsa-miR-550b-2-5p, hsa-miR-551b-3p, hsa-miR-556-3p, hsa-miR-557, hsa-miR-5571-5p, hsa-miR-5572, hsa-miR-5580-3p, hsa-miR-5581-5p, hsa-miR-5583-5p, hsa-miR-5584-5p, hsa-miR-5585-3p, hsa-miR-5587-5p, hsa-miR-561-5p, hsa-miR-563, hsa-miR-564, hsa-miR-5681b, hsa-miR-5684, hsa-miR-5696, hsa-miR-5700,
hsa-miR-5703, hsa-miR-5708, hsa-miR-572, hsa-miR-5739, hsa-miR-574-3p, hsa-miR-574-5p, hsa-miR-575, hsa-miR-576-5p, hsa-miR-5787, hsa-miR-582-5p, hsa-miR-583, hsa-miR-584-5p, hsa-miR-590-5p, hsa-miR-595, hsa-miR-598-3p, hsa-miR-601, hsa-miR-602, hsa-miR-605-5p, hsa-miR-6068, hsa-miR-6069, hsa-miR-6073, hsa-miR-6074, hsa-miR-6075, hsa-miR-6076, hsa-miR-6083,
hsa-miR-6084, hsa-miR-6085, hsa-miR-6086, hsa-miR-6088, hsa-miR-6089, hsa-miR-609, hsa-miR-6090, hsa-miR-610, hsa-miR-6124, hsa-miR-6125, hsa-miR-6126, hsa-miR-6127, hsa-miR-6129, hsa-miR-613, hsa-miR-6131, hsa-miR-6132, hsa-miR-6133, hsa-miR-614, hsa-miR-615-3p, hsa-miR-6165, hsa-miR-617, hsa-miR-622, hsa-miR-623, hsa-miR-625-3p, hsa-miR-625-5p,
hsa-miR-627-5p, hsa-miR-629-3p, hsa-miR-630, hsa-miR-631, hsa-miR-632, hsa-miR-634, hsa-miR-636, hsa-miR-638, hsa-miR-642a-3p, hsa-miR-642b-3p, hsa-miR-6500-5p, hsa-miR-6503-3p, hsa-miR-6503-5p, hsa-miR-6507-3p, hsa-miR-6507-5p, hsa-miR-6508-5p, hsa-miR-6509-5p, hsa-miR-6510-5p, hsa-miR-6511a-3p, hsa-miR-6511a-5p, hsa-miR-6511b-3p, hsa-miR-6511b-5p, hsa-miR-6512-5p, hsa-miR-6515-3p, hsa-miR-652-3p,
hsa-miR-652-5p, hsa-miR-654-3p, hsa-miR-654-5p, hsa-miR-656-3p, hsa-miR-659-3p, hsa-miR-660-5p, hsa-miR-662, hsa-miR-663a, hsa-miR-664a-3p, hsa-miR-664a-5p, hsa-miR-664b-3p, hsa-miR-664b-5p, hsa-miR-665, hsa-miR-670-5p, hsa-miR-671-5p, hsa-miR-6716-3p, hsa-miR-6716-5p, hsa-miR-6717-5p, hsa-miR-6722-3p, hsa-miR-6724-5p, hsa-miR-7-5p, hsa-miR-708-5p, hsa-miR-711, hsa-miR-718, hsa-miR-758-5p,
hsa-miR-760, hsa-miR-762, hsa-miR-764, hsa-miR-765, hsa-miR-766-3p, hsa-miR-766-5p, hsa-miR-767-3p, hsa-miR-769-3p, hsa-miR-769-5p, hsa-miR-770-5p, hsa-miR-874-3p, hsa-miR-877-5p, hsa-miR-885-5p, hsa-miR-887-3p, hsa-miR-892b, hsa-miR-9-3p, hsa-miR-9-5p, hsa-miR-92a-3p, hsa-miR-93-5p, hsa-miR-933, hsa-miR-936, hsa-miR-937-3p, hsa-miR-937-5p, hsa-miR-939-3p, hsa-miR-939-5p,
hsa-miR-940, hsa-miR-944, hsa-miR-95-3p, hsa-miR-96-5p, hsa-miR-98-3p, hsa-miR-98-5p, hsa-miR-99a-5p, hsa-miR-99b-3p, hsa-miR-99b-5p
